Compound: PD229563
Species: Homo sapiens
Database: Probes & Drugs

Targets (6):
- NPC1 (NPC intracellular cholesterol transporter 1): biochemical pActivity 6.05
- MAPT (microtubule associated protein tau): biochemical pActivity 4.85
- RAB9A (RAB9A, member RAS oncogene family): biochemical pActivity 6.2
- MEN1 (menin 1): biochemical pActivity 4.55
- KMT2A (lysine methyltransferase 2A): biochemical pActivity 4.55
- SMN1 (survival of motor neuron 1, telomeric): biochemical pActivity 4.95
